# negative regulation of lipid storage

Organism: Homo sapiens
Source: Harmonizome dataset GO Biological Process Annotations 2023
Set type: biological process
Association: gene-biological process associations from curated gene annotations
Measurement: association by literature curation

Any process that modulates the rate, frequency or extent of lipid storage. Lipid storage is the accumulation and maintenance in cells or tissues of lipids, compounds soluble in organic solvents but insoluble or sparingly soluble in aqueous solvents. Lipid reserves can be accumulated during early developmental stages for mobilization and utilization at later stages of development. (Gene Ontology, GO_0010888)

Genes (19):
ABCA1, ABCG1, ABHD5, CES1, CRP, IL6, ITGAV, ITGB3, NFKBIA, NR1H2, NR1H3, OSBPL8, PNPLA2, PPARA, PPARG, PTPN2, TNF, TREM2, TTC39B

Link: http://amigo.geneontology.org/amigo/term/GO_0010888
